Gene set: radular muscle
Species: Homo sapiens
Database: Harmonizome dataset TISSUES Text-mining Tissue Protein Expression Evidence Scores
Set type: tissue
Association: protein-tissue associations from automated text-mining of biomedical literature
Measurement: association by text-mining

Genes (13):
MB IDH3B NME3 NME4 IDO1 NME2 PPP1R12A IDH2 PFKM HK1 PYGB PYGL PYGM
